# BL8814 (MTUS1)

Organism: Homo sapiens
Source: Harmonizome dataset NURSA Protein Complexes
Set type: protein complex
Association: protein-protein complex associations by identification of protein in complex recovered using IP-MS
Measurement: protein complex by immuno-precipitation followed by mass spectrometry

Genes (51):
- RPL13 (ribosomal protein L13)
- TIGD4 (tigger transposable element derived 4)
- API5 (apoptosis inhibitor 5)
- DSP (desmoplakin)
- TUBB2A (tubulin beta 2A class IIa)
- MTUS1 (microtubule associated scaffold protein 1)
- EXOSC10 (exosome component 10)
- ACTG1 (actin gamma 1)
- C4B (complement C4B (Chido/Rodgers blood group))
- HSPA1B (heat shock protein family A (Hsp70) member 1B)
- PRPF19 (pre-mRNA processing factor 19)
- B3GLCT (beta 3-glucosyltransferase)
- RUVBL1 (RuvB like AAA ATPase 1)
- MDH1B (malate dehydrogenase 1B)
- SEC16A (SEC16 homolog A, endoplasmic reticulum export factor)
- NUMA1 (nuclear mitotic apparatus protein 1)
- RAB38 (RAB38, member RAS oncogene family)
- TUBB6 (tubulin beta 6 class V)
- POLDIP3 (DNA polymerase delta interacting protein 3)
- TUBAL3 (tubulin alpha like 3)
- FLNA (filamin A)
- HNRNPM (heterogeneous nuclear ribonucleoprotein M)
- HECTD3 (HECT domain E3 ubiquitin protein ligase 3)
- PATL1 (PAT1 homolog 1, processing body mRNA decay factor)
- RPL7 (ribosomal protein L7)
- HMBOX1 (homeobox containing 1)
- MAD1L1 (mitotic arrest deficient 1 like 1)
- DCD (dermcidin)
- WDHD1 (WD repeat and HMG-box DNA binding protein 1)
- DDX39A (DExD-box helicase 39A)
- NDRG1 (N-myc downstream regulated 1)
- HSPA6 (heat shock protein family A (Hsp70) member 6)
- HSPA5 (heat shock protein family A (Hsp70) member 5)
- HSPA2 (heat shock protein family A (Hsp70) member 2)
- MKI67 (marker of proliferation Ki-67)
- HSPB1 (heat shock protein family B (small) member 1)
- HSPA8 (heat shock protein family A (Hsp70) member 8)
- RUVBL2 (RuvB like AAA ATPase 2)
- VIM (vimentin)
- TUBB (tubulin beta class I)
- EEF1A2 (eukaryotic translation elongation factor 1 alpha 2)
- TUBB4B (tubulin beta 4B class IVb)
- TOP2A (DNA topoisomerase II alpha)
- PCMT1 (protein-L-isoaspartate (D-aspartate) O-methyltransferase)
- DDX5 (DEAD-box helicase 5)
- LMNA (lamin A/C)
- TUBA1C (tubulin alpha 1c)
- HSP90AB1 (heat shock protein 90 alpha family class B member 1)
- DSG1 (desmoglein 1)
- TUBA3E (tubulin alpha 3e)
- PRKDC (protein kinase, DNA-activated, catalytic subunit)
